GO term: proteasome accessory complex
Species: Xenopus tropicalis
Database: Gene Ontology annotations
Description: A protein complex, that caps one or both ends of the proteasome core complex and regulates entry into, or exit from, the proteasome core complex.
Identifier: GO:0022624
Parent terms: is a protein-containing complex; part of proteasome complex; part of intracellular anatomical structure
Child terms with annotated genes: proteasome regulatory particle (18); proteasome activator complex (3)
Aspect: cellular component
Evidence codes: IEA electronic annotation; ISS sequence or structural similarity

Genes annotated directly (4):
- psmd1 (proteasome 26S subunit, non-ATPase 1): part of, IEA
- psmd11 (proteasome 26S subunit, non-ATPase 11): part of, ISS
- psmd14 (proteasome 26S subunit, non-ATPase 14): part of, IEA
- psmd2 (proteasome 26S subunit ubiquitin receptor, non-ATPase 2): part of, IEA

Further genes annotated to more specific terms (17):
- psmc1 (proteasome 26S subunit, ATPase 1)
- psmc2 (proteasome 26S subunit, ATPase 2)
- psmc3 (proteasome 26S subunit, ATPase 3)
- psmc4 (proteasome 26S subunit, ATPase 4)
- psmc5 (proteasome 26S subunit, ATPase 5)
- psmc6 (proteasome 26S subunit, ATPase 6)
- psmd12 (proteasome 26S subunit, non-ATPase 12)
- psmd13 (proteasome 26S subunit, non-ATPase 13)
- psmd3 (proteasome 26S subunit, non-ATPase 3)
- psmd4 (proteasome 26S subunit ubiquitin receptor, non-ATPase 4)
- psmd6 (proteasome 26S subunit, non-ATPase 6)
- psmd7 (proteasome 26S subunit, non-ATPase 7)
- psmd8 (proteasome 26S subunit, non-ATPase 8)
- psme1 (proteasome activator subunit 1)
- psme2 (proteasome activator subunit 2)
- psme3 (proteasome activator subunit 3)
- sem1 (SEM1 26S proteasome subunit)
